TBP (mouse) (part 1 of 2)
Mus musculus, Enrichr library TRANSFAC and JASPAR PWMs

Set type: genes with a predicted binding motif of a transcription factor near the promoter
Resource: http://jaspar.genereg.net/html/DOWNLOAD/

Genes (3172):
Marchf1, 1110004F10Rik, 1110059G10Rik, 1700018F24Rik, 1700019A02Rik, 1700024G13Rik, 1700029F12Rik, 1700037C18Rik, 1700066M21Rik, 1700123O20Rik, 1810009J06Rik, 1810030O07Rik, 2010106E10Rik, 2210408I21Rik, 2300009A05Rik, 2310002L09Rik, 2510039O18Rik, 2610524H06Rik, 3110040N11Rik, 4921524L21Rik, 4930453N24Rik, 4930523C07Rik, 4930555G01Rik, 4933405O20Rik, 4933409G03Rik,
4933436I01Rik, 5430402E10Rik, 6030498E09Rik, 9430015G10Rik, 9430038I01Rik, 9530068E07Rik, A130010J15Rik, Aadac, Aadacl2, Aadacl2fm1, Aadacl2fm2, Aadacl3, AAdacl4fm3, Aadacl4fm4, Aadacl4fm5, Loricrin, AB056442, Abca8a, Abcb11, Abcb5, Abcc2, Abhd12, Abhd13, Abhd2, Abl1,
Abraxas2, Abt1, Abtb3, Acaca, Acadl, Acbd5, Acbd7, Acer1, Ccr9, Acnat2, Acot10, Acot4, Acot6, Acoxl, Acsm2, Actbl2, Actr10, Actr1b, Actr6, Acvr1c, Adam12, Adam22, Adam24, Adam25, Adam28,
Adam29, Adam32, Adam34, Adam34l, Adam39, Adam5, Adam6b, Adamdec1, Adamtsl4, Adat2, Adcy10, Adgrb3, Adgre1, Adgrg1, Adgrg7, Adgrl2, Adh1, Adh5, Adi1, Adpgk, Adtrp, Aff1, Aggf1, Agtpbp1, Agtr1b,
Ahctf1, Ahi1, AI462493, Aifm1, Aifm2, AK129341, Akap3, Akr1b8, Akr1c14, Akr1c20, Akr1c6, Alb, Alcam, Aldh1a1, Aldh2, Aldh3a2, Alg1, Alkal1, Alpk1, Mak, Alyreffm5, Alyreffm7, Alyreffm8, Amd1, Amd2,
Amelx, Amer2, Amtn, Amy1, Amy2b, Angpt1, Angptl4, Ankdd1b, Ankib1, Ankrd12, Ankrd34c, Ankrd42, Ankrd49, Ankrd50, Ankrd6, Ankrd61, Ankrd7, Anks1b, Anks4b, Anln, Anxa1, Anxa10, Anxa11, Aox1, Ap2b1,
Ap3m2, Ap3s2, Ap4e1, Ap4s1, Ap5s1, Apbb3, Apob, Apobec1, Apobec4, Apoh, Apol7b, Apol7c, Apol7e, Apool, Aqp4, Araf, Arb2a, Arel1, Arg1, Arhgap11a, Arhgap44, Arhgap5, Arhgap6, Arhgef11, Arhgef26,
Arhgef33, Arhgef38, Arid1a, Arid3b, Arid5b, Arl15, Arl2, Arl5b, Armcx1, Arnt, Arnt2, Arpp21, Arsa, Art4, Asah2, Asb11, Asb13, Asb14, Asb8, Ascc3, Ascl4, Asf1b, Ash1l, Asic5, Aspa,
Aspm, Aspn, Aspscr1, Asrgl1, Aste1, Astn2, Atad2, Atad3a, Atf6, Atg14, Atg4c, Atp10a, Atp10b, Atp11b, Atp23, Atp5mc3, Atp5mg, Atp5po, Atp6v1b2, Atp6v1e1, Atxn7l3b, AU018091, AY026312, AY358078, AY761185,
B3gnt5, Baat, Bag3, Bank1, Baz1a, Bbox1, Bbs10, Bbs5, Bbs7, BC017612, BC017643, BC026782, BC048403, BC048546, BC048679, BC051070, BC055004, BC055324, BC100530, Bcas2, Bche, Bckdk, Bcl2a1a, Bcl2a1d, Bcl2l2,
Best3, Bex2, Bex3, Bfsp1, Bhmt, Birc2, Birc3, Bkgd, Blmh, Bloc1s5, Blvra, Bmp2, Bmp5, Bmyc, Bnip1, Bnip3l, Borcs5, Borcs7, Brcc3, Brcc3dc, Brd8dc, Brs3, Brwd3, Bst1, Btbd9,
Bud13, C1qtnf7, C2cd4a, C2cd5, C6, Ca1, Ca9, Cables1, Cabyr, Cacna1d, Cacng2, Cage1, Calcoco2, Calcrl, Calhm4, Calr4, Caps2, Capstert, Cpb1, Casp12, Casp14, Casp8, Catip, Catsperb, Catspere2,
Cav1, Cbx5, Ccar1, Ccdc112, Ccdc138, Ccdc14, Ccdc162, Ccdc167, Ccdc178, Ccdc18, Ccdc181, Ccdc202, Ccdc34, Ccdc54, Ccdc68, Ccdc69, Ccdc71l, Ccdc88a, Ccdc89, Ccl28, Ccl8, Ccl9, Ccn2, Ccnd3, Ccr2,
Ccsap, Cct2, Cd160, Cd200l1, Cd207, Cd28, Cd2ap, Cd300e, Cd33, Cdc14b, Cdc26, Cdc42bpg, Cdc50a, Cdh1, Cdh10, Cdh18, Cdh19, Cdh2, Cdh6, Cdh9, Cdk1, Cdk15, Cdk17, Cdk2ap1, Cdkl3,
Cdkn2a, Cdx4, Celf2, Cenpf, Cenpk, Cenpq, Cenpw, Cep112, Cep120, Cep15, Cep170, Cep19, Cep20, Cep57l1, Cep85, Cep85l, Cept1, Ces1c, Ces1e, Ces2e, Cetn1, Cfap20, Cfap206, Cfap20dc, Cfap263,
Cfap299, Cfap47, Cfap52, Cfap96, Cfap97, Cfap97d1, Cfh, Cfhr1, Cfhr4, Cgas, Chac2, Chchd1, Chd2, Chd7, Chd8, Chic1, Chil3, Chkb, Chm, Chmp1b2, Chmp4b, Chmp7, Chn1, Chordc1, Chrne,
Churc1, Ciapin1, Cilk1, Cimap1b, Ckap5, Cklf, Cks1brt, Clasp1, Clasp2, Clcn1, Clcn3, Clcn5, Clcn7, Cldn1, Cldn23, Cldn34b2, Cldn34b4, Cldn34d, Cldnd1, Clec12a, Clec1a, Clec2d, Clec2m, Clec4a1, Clec4b2,
Clec5a, Clic6, Clnk, Clrn3, Clxn, Cmklr2, Cmpk1, Cmss1, Cmtm2a, Cmya5, Cnga4, Cnot10, Cnot2, Cnot9, Cntf, Cntln, Cntn1, Cntnap2, Cntnap3, Cntnap5c, Cntrl, Coa6, Coa8, Col17a1, Col18a1,
Col19a1, Col3a1, Col5a2, Commd3, Commd8, Cop1, Cops2, Cops7b, Coq7, Cox10, Cox18, Cox5b, Cox7b2, Cox7c, Cox8a, Cpa3, Cpa5, Cpap, Cpeb4, Cphx1, Cpt2, Cradd, Crb1, Crebrf, Creld2,
Crisp1, Crisp3, Crispld1, Crk, Crnkl1, Crot, Crtap, Crx, Cryba1, Crygs, Cryz, Csf3r, Csl, Csn1s1, Csn1s2a, Csn1s2b, Csn2, Csn3, Csnk2a2ip, Cspp1, Csprs, Csrp2, Cst8, Csta3, Cstdc4,
Ctag2, Cth, Ctnna3, Ctns, Ctse, Ctsf, Ctsg, Ctsq, Ctsr, Cwc22, Cxcl11, Cxcl13, Cyct, Cygb, Cylc1, Cyp20a1, Cyp2c29, Cyp2c37, Cyp2c38, Cyp2c39, Cyp2c40, Cyp2c50, Cyp2c54, Cyp2c65, Cyp2c66,
Cyp2c67, Cyp2c69, Cyp2e1, Cyp2j11, Cyp2j5, Cyp39a1, Cyp3a16, Cyp3a41a, Cyp3a41b, Cyp3a44, Cyp4a12a, Cyp4a12b, Cyp4a32, Cyp7a1, Cypt12, Cypt3, Cytip, D630039A03Rik, D830030K20Rik, D8Ertd738e, Dbf4, Dbpht2, Dcaf8l, Dcdc2c, Dclk2,
Dclre1a, Dcn, Dcp1b, Dcstamp, Dctd, Dctn4, Dcun1d1, Dcx, Ddx17, Ddx23, Ddx24, Ddx3x, Ddx3y, Ddx55, Ddx59, DEAR1, Decr1, Defa21, Defa22, Defa35, Defa38, Defa43, Defb12, Defb13, Defb18,
Defb20, Defb30, Defb39, Defb41, Defb42, Defb43, Defb48, Defb50, Defb51, Degs1l, Dennd1b, Depdc1a, Dffa, Dhcr24, Dhfr, Dhrs7b, Dhrsx, Dhx57, Dis3, Dis3l, Disp1, Dkk1, Dkk4, Dlat, Dlc1,
Dlgap1, Dap3, Dlx6, Dmac1, Crp, Dmd, Dmrtb1, Dmtf1l, Dna2, Dnah8, Dnajb13, Dnajb4, Dnajc12, Dnajc19, Dnajc22, Dnajc3, Dnajc5b, Dnase2a, Donson, Dop1a, Dop1b, Dph3, Dph6, Dppa3, Dr1,
Drc2, Drc8, Dsel, Dspp, Dtnb, Duox2, Dydc2, Dync2i1, Dynll2, Dynlt1b, Dynlt1c, Dynlt1f, Dynlt5, Dytn, Dzip1l, Dzip3, E2f6, E4f1, Eaf1, Eaf2, Eapp, Ear6, Ech1, Ect2, Eda2r,
Edar, Eddm13, Eddm3b, Ednrb, Eed, Eef1akmt1, Eef1e1, Eeig2, Efcab7, Efl1, Egfl6, Eif2s3y, Eif3m, Eif4g2, Elavl2, Elavl4, Elf2, Emc7, Eml2, Enam, Enox2, Enpp2, Ep400, Epha3, Epha5,
Epor, Eps15, Epyc, Eqtn, Ercc5, Ermard, Ermardl1, Ermardl2, Ero1a, Esam, Esco2, Esp1, Esp23, Esp31, Esp34, Esp36, Esp4, Espl1, Esr1, Esrrg, Ess2, Esyt2, Etl4, Etv1, Evi2a,
Evi2b, Exd2, Exoc6b, Exosc3, Eya3, F13b, F2rl2, Fabp12, Fabp2, Faim, Fam114a2, Fam120c, Fam184b, Fam185a, Fam199x, Fam227b, Fam229b, Fam240a, Fam3c, Fancc, Fancd2, Fasl, Fastkd2, Fastkd3, Fat3,
Fbll1, Fbxl4, Fbxo33, Fbxo8, Fcer1a, Fem1b, Ffar2, Fgb, Fgf10, Fgf12, Fgf20, Fgf7, Fgfbp1, Fgfbp3, Fgl1, Fgl2, Fhip1a, Fhip2b, Fhit, Fhl1, Fhl5, Fibin, Fign, Fignl1, Filip1,
Fip1l1, Flg2, Flrt2, Flywch1, Fmn1, Fmnl2, Fmo6, Fn1, Fndc3a, Foxm1, Foxn3, Fpr-rs3, Fpr-rs6, Fpr2, Fra10ac1, Frmd4b, Frmd7, Frmpd4, Frs2, Fsd2, Fstl5, Fundc2b, Fut4, Fv1, Fxr2,
Fyb1, Fyb2, Rufy3, G2e3, G3bp2, G6pd2, Gab1, Gabarapl1, Gabra1, Gabrd, Gabrr3, Gal3st2, Gal3st2c, Galnt10, Galnt12, Ganc, Gap43, Gar1, Garin1a, Garre1, Gas2l3, Gatad2b, Gbe1, Gbp10, Gbp11,
Gbp2, Gbp5, Gca, Gcnt2, Gdf10, Gemin6, Gfm1, Gfm2, Gfus, Ggh, Ghr, Gid8, Gimap6, Gin1, Gins1, Gins3, Gja1, Gja10, Gja6, Gjc1, Gjc3, Gjd2, Gk, Gk2, Gkn3,
Gla, Glipr1l2, Glra2, Glrx, Gltpd2, Gm10136, Gm10413, Gm10439, Gm10731, Gm11541, Gm13547, Gm14743, Gm14744, Gm15104, Gm15107, Gm15127, Gm1527, Gm15455, Gm2030, Gm381, Gm382, Gm4736, Gm4787, Gm4841, Gm4847,
Gm4861, Gm5127, Gm5168, Gm5409, Gm5617, Gm5800, Gm5891, Gm5916, Gm5938, Gm6760, Gm6762, Gm6878, Gm8267, Gm8439, Gm9, Gm94, Gm9839, Gmeb1, Gmnc, Gna12, Gnat3, Gng10, Gngt1, Gnrh1, Gnrhr,
Golga3, Golga5, Golgb1, Gorab, Gp5, Gpat4, Gpatch4, Gpbp1, Gpc5, Gpkow, Gpm6a, Gpr141, Gpr141b, Gpr161, Gpr183, Gpr19, Gpr22, Gpr34, Gpr37, Gpr37l1, Gpr52, Gpr85, Gprasp2, Gprc6a, Gpsm2,
Gpx5, Gpx8, Gramd4, Grem2, Grhl1, Grsf1, Gsdmc4, Gsdmcl1, Gsg1, Gspt1, Gstk1, Gtf2a1l, Gtf2a2, Gtf2b, Gtf2e2, Gtsf1, Gucy2f, Gzma, Gzmc, H1f1, H1f3, H1f5, H2-M10.2, H2-M10.6, H2ac15,
H2ac7, H2al2b, H2al2c, H2az1, H2bc15, H2bc22, H2bc27, H2bc7, H2bc9, H2bw2, H3c1, H3c13, H3c4, H3c7, H3f3b, H4c1, H4c12, Hamp, Haus5, Haus7, Havcr2, Hba-x, Hc, Hccs, Hdac4,
Hdac8, Hdac9, Hdgf, Hecw2, Hemk1, Henmt1, Hepacam2, Hephl1, Herc2, Herc4, Herc6, Hexim2, Hic2, Hif1an, Hirip3, Hjurp, Hltf, Hmgcll1, Hmgcs1, Hmgxb3, Hnmt, Hnrnpf, Homer1, Hook1, Hpgds,
Hs2st1, Hsbp1, Hsd17b4, Hsf3, Hspa13, Hspa9, Hsph1, Htr1a, Hyal4, Hyi, Hyou1, I830077J02Rik, Iah1, Iapp, Ica1, Idh1, Idh3a, Ier3ip1, Ifi202b, Ifi203, Ifi209, Ifit1bl1, Ifitm7, Ifna1, Ifna13,
Ifna14, Ifna15, Ifna7, Ifna9, Ifnab, Ifnb1, Ift56, Ift70a1, Ift70a2, Igf2bp3, Igsf1, Iho1, Ikzf3, Il12rb2, Il13ra2, Il15ra, Il17f, Il18, Il18r1, Il18rap, Il1rl1, Il1rn, Il2ra, Il31, Il33,
Il36b, Il9, Ilrun, Immt, Ins1, Insl5, Insl6, Insyn2b, Ints10, Ints14, Ints5, Ipcef1, Ipo11, Ipo4, Iqcj, Iqcm, Iqschfp, Iqub, Irak1bp1, Irs4, Ist1, Itch, Itfg1, Itgad, Itgal,
Itgam, Itgb2l, Itgb3bp, Itgb6, Itk, Itln1, Itpa, Itpkb, Izumo3, Jhy, Jkampl, Jmy, Jpt2, Kat5, Kat7, Katna1, Katnal2, Kbtbd12, Kbtbd2, Kcna7, Kcnab1, Kcnb2, Kcne4, Kcnip4, Kcnj15,
Kcnj16, Kcns1, Kcnu1, Kctd1, Kdf1, Kdm3a, Kdm4d, Kdm5d, Kif15, Kif20b, Kif21a, Kif27, Kitl, Klb, Klf14, Klhl1, Klhl15, Klhl20, Klhl29, Klhl31, Klhl5, Klhl6, Klhl7, Klra1, Klra10,
Klra12, Klra14-ps, Klra15, Klra17, Klra18, Klra19, Klra21, Klra22, Klra23, Klra3, Klra4, Klra5, Klra6, Klra7, Klra8, Klra9, Klrc1, Klrc2, Klrc3, Klrd1, Klri2, Klrk1, Knl1, Kplce, Kprp,
Krr1, Krt20, Krt25, Krt26, Krt27, Krt36, Krtap13, Krtap13-1, Krtap13-20, Krtap13-21, Krtap16-1, Krtap19-1, Krtap19-3, Krtap19-5, Krtap2-22, Krtap20-2, Krtap21-1, Krtap26-1, Krtap27-1, Krtap3-2, Krtap3-3, Krtap4-1, Krtap4-27, Krtap6-1, Krtap6-3,
Krtap6-5, Krtap7-1, Krtap9-20, Krtap9-21, Krtap9-3, Lage3, Lamp2, Lamp3, Lamp5, Lamtor1, Lancl1, Larp4, Lce1d, Lce1f, Lce3a, Lce3f, Lce6a, Lelp1, LHFP, Lhx4, Lin28b, Lin54, Tgs1, Lipa, Lipf,
Lipn, Lipo1, Lix1, Lkaaear1, Lman2, Lmf1, Lmnb1, Lmntd1, Lnx1, LOC100038947, LOC100039753, LOC100039810, LOC100040031, LOC100040223, LOC100040786, LOC100041256, LOC100041550, LOC100233207, LOC382133, Lonp2, Lpar6, Lpxn, Lrch2, Lrfn5, Lrp1b,
Lrrc18, Lrrc19, Lrrc37, Lrrc49, Lrrc69, Lrrc9, Lrrn4cl, Lrrtm2, Lrrtm4, Lsg1, Lsm6, Lta4h, Ltbp1, Luc7l, Ly6g5b, Lyve1, Mab21l3, Maco1, Mad2l1, Mad2l1bp, Mageb18, Magi1, Magt1, Maml2, Mamstr,
Manea, Map2, Map2k4, Map3k19, Map3k20, Gck, Marcks, Marco, Marveld2, Mat1a, Mavs, Mbd3l1, Mbl1, Mbl2, Mblac1, Mcf2, Mcpt2, Mcts1, Mdfic, Mdh1b, Med13, Med30, Melk, Metap1, Mettl14,
Mettl15, Mettl18, Mettl21c, Mettl21e, Mettl8, Mgat4f, MGC107098, Mia2, Micu3, Mid1, Mid1ip1, Mid2, Mier1, Mif-ps6, Mindy3, Mios, Miox, Mitf, Mkrn3, Mllt10, Atr, Mmp1b, Mmp3, Mmp8, Mos,
Mgat2, Mon1a, Morc2a, Morc2b, Morn4, Morn5, Mospd1, Mpdu1, Mpg, Mpv17l, Mr1, Mrc1, Mre11a, Mrgprb1, Mrgprb2, Mrm2, Mrm3, Mrnip, Mroh9, Mrpl16, Mrpl24, Mrpl33, Mrpl51, Mrpl57, Mrpl9,
Mrps18b, Mrps2, Mrps27, Mrps30, Mrps33, Ms4a13, Ms4a20, Ms4a4b, Ms4a4c, Msantd4, Msantd5f10, Msantd5f7, Msantd5f8, Msantd5f9, Msgn1, Msh5, Pip, Msmo1, Msr1, Msrb2, Mss51, Msto1, Mtfr2, Mtg1, Mthfd2,
Mthfd2l, Mthfr, Mtmr7, Mto1, Mtor, Mtrf1l, Mtx3, Mucl1, Mup3, Mup4, Myb, Mybpc1, Mycs, Myct1, Myf6, Myh14, Myh15, Myh2, Myh4, Myh8, Myl1, Mynn, Myo16, Nmi, Myo1d,
Myo1h, Myo5a, Myoc, Myof, Myrfl, Myt1l, Naaa, Naglu, Naip1, Nap1l1, Nap1l2, Nap1l3, Nars1, Nav2, Naxd, Ncapd3, Ncapg, Ncaph, Nckap5, Ncmap, Ncoa4, Ncoa6, Ndc80, Nde1, Ndel1,
Ndrg3, Ndst3, Ndst4, Ndufa10, Ndufaf5, Ndufb3, Ndufv1, Necap1, Nedd8, Nek10, Nek3, Nek9, Nemp2, Neto2, Nf2, Nrf1, Nfia, Nfkbiz, Nhlrc2, Nhs, Nipal1, Nit2, Nle1, Nlrc4, Nlrp12,
Nlrp2, Nlrp4b, Nlrp4c, Nlrp4f, Nlrp4g, Nmd3, Noc3l, Nodal, Nol12, Nol4, Nol6, Nop10, Nop14, Nop58, Nox1, Npepps, Nphp1, Npw, Npy6r, Nqo2, Nr0b1, Nr1h2, Nr1h5, Nr1i3, Hrg,
Nrg4, Nrxn1, Nsd2, Nsd3, Nsmce3, Nsun6, Nt5c, Nt5c2, Nt5el, Ntmt2, Nts, Nucb1, Nucks1, Nudt12, Nudt13, Nuf2, Numb, Nup205, Nup210l, Nup37, Nup42, Nusap1, Nxf2, Nxt2, Oasl1,
Obp1a, Ocrl, Odad1, Odam, ODZ1, Oga, Ogfr, Ogn, Ogt, Olah, Olfm3, OLFR13, Olfr197, Olfr242, Olfr257, OLFR64, Olfr899, Olfr900, Omg, Ooep, Oosp3, Opa1, Or10a3, Or10a3b, Or10a4,
Or10a5, Or10ag2, Or10ag52, Or10ag53, Or10ag54, Or10ag56, Or10ag58, Or10ag59, Or10ag60, Or10ak16, Or10al2, Or10al3, Or10al5, Or10al7, Or10d1, Or10d1b, Or10d5, Or10g7, Or10h5, Or10j2, Or10j27, Or10j3b, Or10j7, Or10k2, Or10n1,
Or10p1, Or10q12, Or10s1, Or10u4, Or10w1, Or11g2, Or11g26, Or11h23, Or11h6, Or11i1, Or11n2, Or11q2, Or12d14-ps1, Or12d15, Or12d16-ps1, Or12d17, Or12e1, Or12e13, Or12e7, Or12e8, Or12e9, Or12k5, Or12k7, Or13a18, Or13a22,
Or13a28, Or13ae2, Or13c3, Or13f5, Or13l2, Or13n4, Or13p10, Or14a257, Or14a258, Or14c43, Or14c45, Or14c46, Or14j1, Or14j10, Or14j2, Or14j3, Or14j6, Or14j7, Or1e21, Or1e26, Or1e32, Or1e33, Or1e35, Or1f12, Or1j1,
Or1j12, Or1j17, Or1j21, Or1j4, Or1l8, Or1m1, Or1n2, Or1o11, Or1o2, Or1o3, Or1q1, Or1s2, Or2a12, Or2a14, Or2a20, Or2a25, Or2a51, Or2a52, Or2a57, Or2ad1, Or2ag1, Or2ag18, Or2ag20, Or2aj5, Or2b28,
Or2b4, Or2b6, Or2b7, Or2d3, Or2d36, Or2d3b, Or2d4, Or2g7, Or2h1, Or2h15, Or2h1b, Or2j3, Or2k2, Or2l13, Or2l5, Or2m12, Or2m13, Or2n1, Or2n1b, Or2n1c, Or2p2, Or2q1, Or2t1, Or2t26, Or2t29,
Or2t46, Or2w1, Or2w2, Or2w3, Or2w3b, Or2y1, Or2y12, Or2y16, Or2y17, Or2y1c, Or2y1f, Or2y3, Or2y6, Or3a10, Or4a15, Or4a2, Or4a27, Or4a47, Or4a66, Or4a68, Or4a69, Or4a71, Or4a72, Or4a73, Or4a79
